Relations of Homo sapiens STARD6 in curated interaction databases, through Pathway Commons

STARD6 interacts with ACTA2 (BioGRID) [PMID 33961781]; EEPD1 (BioGRID) [PMID 33961781]; GSTA4 (BioGRID) [PMID 33961781].